# cellular response to X-ray

Organism: Homo sapiens
Source: Gene Ontology annotations
Aspect: biological process
Evidence codes: IDA direct assay; IEA electronic annotation; IMP mutant phenotype; ISS sequence or structural similarity

Any process that results in a change in state or activity of a cell (in terms of movement, secretion, enzyme production, gene expression, etc.) as a result of X-ray radiation. An X-ray is a form of electromagnetic radiation with a wavelength in the range of 10 nanometers to 100 picometers (corresponding to frequencies in the range 30 PHz to 3 EHz).

Genes annotated directly (4):
- ATM (ATM serine/threonine kinase): involved in, IDA PMID:26323318
- NIPBL (NIPBL cohesin loading factor): involved in, IMP PMID:17468178
- NUCKS1 (nuclear casein kinase and cyclin dependent kinase substrate 1): involved in, IMP (happens during mitotic S phase) PMID:26323318
- PRAP1 (proline rich acidic protein 1): involved in, ISS

Genes annotated directly: involved in, IEA (4):
- SFRP2 (secreted frizzled related protein 2)
- SFRP1 (secreted frizzled related protein 1)
- LCN2 (lipocalin 2)
- XRCC6 (X-ray repair cross complementing 6)

Identifier: GO:0071481
Synonyms: cellular response to X-ray radiation stimulus
Parent terms: is a response to X-ray; is a cellular response to ionizing radiation
